GO term: deactivation of mitotic spindle assembly checkpoint
Species: Candidozyma auris
Database: Gene Ontology annotations
Description: A positive regulation of the mitotic metaphase/anaphase transition that results from deactivation of the mitotic spindle assembly checkpoint.
Identifier: GO:1902426
Synonyms: mitotic spindle assembly checkpoint silencing; mitotic spindle assembly deactivation
Parent terms: is a negative regulation of mitotic spindle assembly checkpoint signaling
Aspect: biological process
Evidence codes: IEA electronic annotation

Genes annotated directly (3):
- GLC7 (type 1 serine/threonine-protein phosphatase catalytic subunit GLC7): acts upstream of or within, IEA
- B9J08_000074: acts upstream of or within, IEA
- B9J08_004970: acts upstream of or within, IEA
